Therapeutic Target Database, literature-reported target

Drugs by highest clinical status
Investigative: S136492 (inhibitor); CGS 35066 (inhibitor)

Function: Converts big endothelin-1 to endothelin-1. Also involved in the processing of various neuroendocrine peptides, including neurotensin, angiotensin I, substance P, proenkephalin-derived peptides, and prodynorphin-derived peptides. May limit beta- amyloid peptide accumulation in brain. May also have methyltransferase activity.
EC number: EC 3.4.24.71
Synonyms: UNQ403/PRO740; KIAA0604; ECE-2
Gene: ECE2
Target: Endothelin-converting enzyme 2 (ECE2)
